ZNF596 (zinc finger protein 596)
Homo sapiens, ChEA3 tissue library, circulatory

Content: genes co-expressed with the factor in samples of this tissue

Co-expressed genes (300):
MCEE, DORIP1, EBAG9, BBOF1, GORAB, ACP1, IDNK, IFT57, ZBED8L, NRBF2, CHMP5, LACTB2, NDUFS4, LNP1, ANAPC10, ATF4, EFCAB7, ZBED11, KRCC1, RIDA, KIZ, TIMMDC1, CCL7, ZNF404, ANKRA2,
CGRRF1, GOLGA5, TRMO, NUB1, DNAJC25, ERMARD, DNAJC19, OSTC, MRPS31, RSL24D1, ADPRM, RPL23AP2, ZNF226, ZNF846, FUNDC1, HSD11B1, RARS2, NEK11, ZNF311, ZNF577, ARFGAP3, RMDN2, ZNF763, FIP1L1, OARD1,
CATSPERE, IFTAP, STX18, TFB2M, SEC11C, RWDD2A, DDX59, CFAP43, MRPS22, CTB-55P19.1, MED7, RP11-266K4.1, LRIF1, PPP3CC, COMMD3, KATNA1, LRRC49, TRIQK, OSCP1, DCTN6, FAP, DDIT3, TMEM39A, LACC1, METTL23,
SEC61G, OPTN, TAF1A, TXNL1, THUMPD3, FAM86B1, WASHC3, TTC8, BET1, GTF2H1, STAMBP, BTN2A3P, NPHP1, FRG1, CHMP2B, ISCU, MYH15, TMCO1, FBXO4, TASP1, MINDY3, METTL18, IFT20, RP11-65B7.2, DDX50,
CFAP36, DPM1, SAMD15, CHCHD7, RP11-159D12.5, RAB9A, MBD4, DNAJC1, NIFK, KYAT3, LARP7, RP11-366M4.11, TMEM216, AC016577.1, CLTRN, ZKSCAN7, TATDN1, DNALI1, HS3ST2, NPR3, MTATP6P29, SBDSP1, MTNAP1, RIOK2, BLZF1,
RP11-3B12.4, ZCWPW2, MRPS9, ZKSCAN8P1, R3HCC1L, ZCCHC9, TMEM18, TIMM8AP1, ZMAT4, OPN1SW, NOXRED1, TFAP2E, ANKMY2, BPI, SELENOS, SCFD1, SHLD2P3, IFT43, ERCC5, ZNF343, AZI2, REXO2, PIERCE2, AGA, RP13-512J5.1,
FER1L6, ALG5, CSTA, THAP9, EEF1B2P3, ZNF547, CTC-487M23.8, NIF3L1, BTBD8, BNIP1, AC010547.9, SNUPN, COMMD8, RPL26L1, SNX24, SLU7, MDP1, PPCS, DPP4, HSBP1L1, COX6C, SLC39A6, FGF7, RIOK3, MAGEF1,
EAPP, ZNF594, ATP5PBP5, LIMA1, LSM1, ABRAXAS2, NR3C1, NDUFAF7, BABAM2, RMDN1, IL7, PTER, IFT88, TATDN3, SPIN3, IMPACT, PRPF18, NSUN6, HSPA1L, TIGD6, PSMG2, SERPINE3, ZCCHC4, TAF12, SELENOF,
GHITM, ZNF222, C22orf46P, CFAP300, AMZ2, MRFAP1L1, KCMF1, CCL2, MIS12, GTF2F2, MILR1, PIGC, RBM34, INTS12, PHYH, FAM218A, SHLD2, CDADC1, FST, AC026348.1, LAMTOR3, TSPYL2, HNMT, NDUFAF2, ANAPC13,
SLC25A38, ELP4, TMEM14C, TIGD7, ATP6V1G2-DDX39B, MORN2, CDK20, SBDS, ADAMTS3, HELQ, OR52A5, STX8, DGUOK, ARMC2, MPPE1, SMC1B, BTF3P6, CFAP58, ATE1OSP, SP140L, PLGRKT, DPCD, CTC-471F3.5, CDK7, TAX1BP1,
BCAS2, PPID, RPL13AP5, NFYB, MROH8, IL36RN, TREML2, CTB-79E8.3, ZCCHC17, NUCB2, PYM1, C2orf76, SNAPC5, CRMP1, RNASEH1, APLF, CATSPERT, POLR3C, SLC2A12, GDAP1, FRG1HP, SUPT3H, EXOC1, LSM3, ERP44,
LRRC17, ZCRB1, MSX2, CTSO, MSANTD4, IL19, RP11-1277A3.2, IFITM3, COG2, IFT38, RDH14, SPATS2L, ASAH2, ALKBH3, ANKRD49, FYRD1, THOC7, DEPDC7, UBA3, RTP4, TYR, C8orf88, CDKL4, JRKL, SERF1AP1
